# Hsp90 protein binding

Organism: Homo sapiens
Source: miEAA, miRPathDB GO Molecular function mature

microRNAs (6):
- hsa-miR-155-5p
- hsa-miR-199a-5p
- hsa-miR-22-3p
- hsa-miR-4799-5p
- hsa-miR-615-3p
- hsa-miR-625-3p
